Compound: Gyrophoric acid
Species: Homo sapiens
Database: DSigDB
Evidence: PubChem bioassay activity

Targets (3):
- FGF22 (fibroblast growth factor 22)
- LARGE1 (LARGE xylosyl- and glucuronyltransferase 1)
- PLK1 (polo like kinase 1): Potency 29.9349 uM
